ZNF852 (Homo sapiens): relations recorded in curated interaction databases

ZNF852 interacts with ARHGAP24 (BioGRID) [PMID 36168627]; ARIH1 (IntAct/BioGRID) [PMID 28514442, 33961781]; CD6 (BioGRID) [PMID 33961781]; DRICH1 (IntAct/BioGRID) [PMID 28514442, 33961781]; OR52B2 (BioGRID) [PMID 33961781]; PRICKLE3 (IntAct/BioGRID) [PMID 28514442]; PTX3 (BioGRID) [PMID 33961781]; SHISA3 (BioGRID) [PMID 33961781]; TIMM50 (IntAct/BioGRID) [PMID 28514442, 33961781]; UBE2O (BioGRID) [PMID 34921745].